GO term: ammonia assimilation cycle
Species: Nakaseomyces glabratus CBS 138
Database: Gene Ontology annotations
Description: The pathway by which ammonia is processed and incorporated into a cell. In an energy-rich (glucose-containing), nitrogen-poor environment, glutamine synthetase and glutamate synthase form an ammonia assimilatory cycle, in which ammonia is incorporated into L-glutamate to form L-glutamine, which then combines with alpha-ketoglutarate to regenerate L-glutamate. This ATP-dependent cycle is essential for nitrogen-limited growth and for steady-state growth with some sources of nitrogen.
Identifier: GO:0019676
Synonyms: glutamate metabolic process via glutamine and ammonia; glutamate metabolism via glutamine and ammonia
Parent terms: is a glutamate metabolic process; is a L-glutamine metabolic process; is a nitrogen utilization
Aspect: biological process
Evidence codes: IEA electronic annotation

Genes annotated directly (3):
- CAGL0D00176g: acts upstream of or within, IEA
- GLN1 (glutamate--ammonia ligase): acts upstream of or within, IEA
- GLT1 (glutamate synthase (NADH)): acts upstream of or within, IEA
